Compound: PD181964
Species: Homo sapiens
Database: Probes & Drugs

Targets (5):
- CYP11B1 (cytochrome P450 family 11 subfamily B member 1): biochemical pActivity 6.6
- CYP11B2 (cytochrome P450 family 11 subfamily B member 2): biochemical pActivity 6.47
- CYP17A1 (cytochrome P450 family 17 subfamily A member 1): biochemical pActivity 6.61
- CYP19A1 (cytochrome P450 family 19 subfamily A member 1): biochemical pActivity 5.51
- CYP3A4 (cytochrome P450 family 3 subfamily A member 4): biochemical pActivity 5.49
